# Huntington's Disease_Blood_GSE1751

Organism: Homo sapiens
Source: Harmonizome dataset GEO Signatures of Differentially Expressed Genes for Diseases
Set type: disease perturbation
Association: gene-disease associations by differential expression of gene following disease perturbation
Measurement: gene expression by microarray

Increased expression (300):
MARCHF7, ARL6IP5, PUM2, TBK1, EFR3A, PHIP, PNISR, PRNP, SLC38A2, FRYL, SEC11A, GOLGA7, TNFAIP3, MGAT2, DENR, SMCHD1, CLIP1, IFNGR1, HNRNPA3, DEGS1, RBM39, DYNLT3, ANKRD10, RBM25, CTSO,
SLC71A2, TPP2, PAPOLA, PLEKHF2, TCERG1, PNRC2, SLC9A6, TXNL4B, CANX, ADD3, KCNJ2, ATP5F1C, STK17B, CPNE3, DDX3X, ANKRD12, ATP6V1C2, NARS1, UBE2A, LMBRD1, PSIP1, UBE4A, SIRT1, GMCL1, USP15,
MRPS6, UGP2, MOB1A, GLRX, RASA1, HACD2, TLK2, PSMA6, CD44, UBL3, GCC2, MAML1, CD164, HECA, RAB27A, FBXO9, ADAM9, GOLGA8B, CYP1B1, DPYD, LANCL1, IDH1, TIA1, SRPK1, MOSPD1,
TAX1BP1, BIRC3, GALC, IVNS1ABP, SCP2, CORO1C, C5orf22, PDE4B, TSPAN31, MORC3, C5orf15, NSMAF, ZNF676, PPP1CB, HMGN4, SRP72, WDR26, ADAM10, CTSC, FAM8A1, LRPPRC, DESI2, FMR1, TFRC, CD46,
RAD21, RESF1, MAT2B, ARFGEF1, PRPS2, SNX2, TAB2, UBE3A, STAT4, ITK, CAB39, VPS26A, PRKACB, ABHD3, KLHDC2, LEPROTL1, OSBPL11, XRCC5, TNFAIP8, OPA1, MBNL1, CDKN1B, IQGAP2, ZNF43, NFE2L2,
SYPL1, SOAT1, OGT, CBX1, VPS4B, KDELR2, SHQ1, STAU1, NBPF14, SELENOF, WAPL, DCP2, KHDC4, SH3BGRL, ALDH3A2, SUCLG2, ZNF143, CAPRIN1, UBE2D3, CSNK1A1, RDH11, RPL15, SLC35A1, PPM1B, MED13,
IQGAP1, KRT10, RNF34, ATG12, MSL3, CDK17, PDCD10, TBC1D4, TUT7, PLCL2, TCEA1, BZW1, TMED7, TNFRSF10B, CHMP1B, STK38L, CASP1, ARID5B, PTPN4, CCNG2, UBE2N, CDYL, ANXA7, GYG1, ARID4B,
EPS15, JMJD1C, PSMD12, CEP170, SDCBP, CLK4, LYPLA1, EED, ATM, ST13, RHEB, GNE, ELK3, G3BP2, TRAPPC8, LGALS1, CLIC1, MRFAP1L1, CYTIP, SMC4, MAPK1, CDC50A, ANKRD49, PRKAR1A, TXK,
MED14, WAC, KLHL20, VAMP3, GDI2, CCR2, TASOR, PDS5B, ZBED5, METTL9, USP8, DERA, MSL1, CRLF3, PTPRC, ZBTB35, TBL1XR1, VPS13C, RABGAP1L, MOB4, LSM14A, TFB2M, HIF1A, CYLD, FBXO28,
SH2D1A, GTF2E1, SLC2A3, UBE2J1, SRP9, GAPDH, MTF2, PSMA2, PCMT1, ARL6IP1, KYAT3, MED23, CALM2, RTF1, TRIM22, ALG13, RHOT1, CTBS, SNAPC3, PLAGL1, CCPG1, LBR, EXOC1, CD53, KLHL9,
PICALM, AFF1, GOLGA8H, CHMP3, PAIP1, KIAA0232, TRIM37, RFTN1, ZDHHC6, RPS9, CCDC47, PPID, LY6G6C, HEXB, EVI2B, PHF3, GNAI3, TNIP2, MACF1, PTPRE, CYFIP1, FNBP4, ACVR1, RIOK3, IFRD1,
EIF4A2, CNOT8, TDP2, BCLAF1, AKAP7, CPD, APPBP2, ACTR2, RASSF3, KLRF1, GRPEL1, RAB1A, AP1S2, DLD, NEK7, RNF111, TMEM59, UTP14C, SGPP1, ARL5A, CNBP, TMCO1, TGS1, SNX3, RCBTB2

Decreased expression (300):
PABPN1, FTL, BSDC1, SLC7A7, ARAF, GCC1, TUBB4B, WDTC1, COA3, AARS1, EIF6, SPG21, PFN1, ACTN4, GSTM2, CSK, PLEKHM1, RPL38, SLC25A6, FGFR1, EMP3, RHOG, RPL14, PIH1D1, ARHGAP1,
MKNK2, MAP3K11, SIRPG, ACTR1A, IMP3, ALDOA, MCM3, AP2S1, PTPN6, MAPKAPK3, FBXO46, CUTA, ANXA6, LRRC59, USP20, CDC25B, MED15, SGSM2, COBL, BIN1, RPS6KA1, TAF10, PSME2, ADRM1, ADD1,
FOXJ2, CST3, DIO2, GSTP1, FIS1, THAP7, RCC1, UBA52, FKSG49, GTPBP6, TNFRSF1B, RAB5C, TOX4, RETREG2, PGLS, HDAC5, UBXN1, SUPT6H, ELOA, DDX39A, GBA1, DHDDS, LY86, MPP2, CALR,
TBC1D22A, SASH3, ATP2A2, PABPC4, GSTM1, GRHPR, JTB, PRR5, PRR13, MGAT1, ATP6V0E1, WIPI2, SLC44A5, CYREN, HPCAL1, KLF3, GNAS, ANAPC5, TENT5A, DHPS, UCP2, CFL1, PLA2G6, VAMP2, COX8A,
RPL27A, MRTFA, COL9A2, IL16, NAA60, MTMR3, CCNI, PCBP2, ELF4, RALY, TTC17, SARS1, NLRX1, COX5B, HPS6, EIF3B, SF3A3, RABAC1, EIF4B, ARAP1, HGS, RNF19B, NDUFA10, EEIG1, MAGED1,
FARS2, CIDEB, ASMTL, CPA4, MEN1, NDUFS6, ARID3A, FXYD3, HYOU1, NOTCH1, CARS1, MED22, CD74, PLOD1, FBXW7, ITPK1, CLTB, MED8, ARFGAP2, TRIM38, EIF4H, RIN3, NUTF2, NUDC, RAB8A,
MEPCE, CD3E, NDUFA3, RING1, NISCH, GRSF1, PARD3, CCDC92, ICAM2, PSENEN, CCND3, PDIA3, C11ORF48, MARCHF2, HLA-B, CALM3, EEF1D, DCHS1, SGSM3, LARP1, EHD1, ZMYM3, KLF2, ADORA2A, PINK1,
IGHD, JRK, ZNF672, CTDSP2, CYB5R3, RPL28, DND1, TBP, TNFRSF10C, NDRG1, BAG6, LYL1, GEMIN4, IRF1, ASXL2, WDR45, SIGIRR, AQP3, POP7, HLA-C, GM2A, IL2RG, CHD3, PRMT2IP, SMARCD2,
PARVB, NDUFB8, IRF9, MICAL1, SCNM1, EEF2, CABIN1, FOXO3, CSF1R, SF3A2, RPL35A, INPP5K, SCO2, QSOX1, VWCE, LRBA, LGALS9, ADAMTS12, ANXA11, CCNK, ZNF592, MYO1E, EML3, RFC5, YIF1A,
TATDN2, RBM42, RPS28, SDF2, RGS10, WIPF2, NAAA, PNPO, GPD1, IMPDH1, SULT1A2, CYTH1, IDH3B, TMEM151B, POLR2L, AFTPH, PLXNB2, KPNA6, SAE1, SULT1A1, SELPLG, ADA, BBLN, RETREG3, KIF3C,
ATP6AP1, STRA6, IL10RA, MAN2C1, OR7E38P, CLN3, ZIC4, CHP1, NUP214, ZCCHC4, SLC25A44, EVL, TCEA2, MPZL1, SFN, EIF3C, SUPT16H, EXOSC7, GPI, HDLBP, TCP1, UBE2L6, OS9, AHCY, TKTL1,
SOX15, PUF60, ZYX, GSTK1, SOX13, FBXL15, SMARCE1, R3HDM2, EPHB2, ATP6V0C, P2RX1, MLXIP, WDR35, BBS9, COX4I1, ADAR, PPIB, BLMH, PLAGL2, VPS33B, SEC16A, COPS6, TNIP1, SH2D2A, CETN2

Study: GSE1751
Link: http://www.ncbi.nlm.nih.gov/geo/query/acc.cgi?acc=GSE1751
